regulation of steroid biosynthetic process
Canis lupus familiaris, Gene Ontology annotations

Any process that modulates the frequency, rate or extent of the chemical reactions and pathways resulting in the formation of steroids, compounds with a 1,2,cyclopentanoperhydrophenanthrene nucleus.

Identifier: GO:0050810
Synonyms: regulation of steroid anabolism; regulation of steroid biosynthesis; regulation of steroid formation; regulation of steroid synthesis; regulation of steroidogenesis
Parent terms: is a regulation of steroid metabolic process; is a regulation of lipid biosynthetic process
Regulates: regulates steroid biosynthetic process
Child terms with annotated genes: positive regulation of steroid biosynthetic process (14); negative regulation of steroid biosynthetic process (9); regulation of vitamin D biosynthetic process (4); regulation of bile acid biosynthetic process (7); regulation of steroid hormone biosynthetic process (3); regulation of sterol biosynthetic process (14); regulation of progesterone biosynthetic process (2); regulation of testosterone biosynthetic process (2)
Aspect: biological process
Evidence codes: IBA biological aspect of ancestor; IEA electronic annotation

Genes annotated directly (1):
- STAR (steroidogenic acute regulatory protein): involved in, IBA; IEA

Further genes annotated to more specific terms (31):
FGF19 CYP7A1 IFNG ERLIN1 PAQR3 APOE LPCAT3 STARD4 CGA FGF1 AQP8 MAPK1 TNF CLCN2 EGR1 MBTPS2 NR1D1 SNAI1 ERLIN2 H6PD SNAI2 PROX1 MARCHF6 FANCD2OS ABCG4
BGLAP DGKQ SCAP FGFR4 GNAI1 PRKACA
